AP1G2
Homo sapiens, Enrichr library BioPlex 2017

Set type: proteins that physically interact with the named protein or belong to its complex
Resource: http://bioplex.hms.harvard.edu/

Genes (13):
- AAGAB (alpha and gamma adaptin binding protein)
- AP1M2 (adaptor related protein complex 1 subunit mu 2)
- AP1S2 (adaptor related protein complex 1 subunit sigma 2)
- AP2M1 (adaptor related protein complex 2 subunit mu 1)
- ATG2B (autophagy related 2B)
- IL27RA (interleukin 27 receptor subunit alpha)
- RBM14-RBM4 (RBM14-RBM4 readthrough)
- SYNE4 (spectrin repeat containing nuclear envelope family member 4)
- SYNRG (synergin gamma)
- THBS2 (thrombospondin 2)
- TMX3 (thioredoxin related transmembrane protein 3)
- ZNF318 (zinc finger protein 318)
- ZYG11B (zyg-11 family member B, cell cycle regulator)
